# midgut

Organism: Homo sapiens
Source: Harmonizome dataset GeneRIF Biological Term Annotations
Set type: biological term
Association: gene-biological term associations from literature-supported statements describing functions of genes
Measurement: association by literature curation

The middle part of an alimentary canal. (BRENDA Tissue and Enzyme Source Ontology, BTO_0000863)

Genes (9):
CDX2, CFH, CHIT1, EGFR, IGF1, MKI67, PDGFRA, PDGFRB, SDHD
